Organism: Homo sapiens
Source: Enrichr library PFOCR Pathways 2023
Set type: genes read from a pathway figure of a published paper
Resource: https://pfocr.wikipathways.org/

Genes (14):
AR, BCL6, BCR, ELMO2, MAK, MMP20, MRAS, PTPRD, SMAD2, SMAD3, SMAD6, SMAD7, SMTN, ZEB2

Gene list: PMC6034754 F4
Study: PMC6034754
